Organism: Mus musculus
Source: miEAA, miRWalk GO mature

microRNAs (9):
- mmu-let-7b-5p
- mmu-miR-106b-5p
- mmu-miR-17-5p
- mmu-miR-181a-5p
- mmu-miR-190a-5p
- mmu-miR-19b-3p
- mmu-miR-20a-5p
- mmu-miR-301b-3p
- mmu-miR-7b-5p

microRNA set: GO0060113 inner ear receptor cell differentiation
